Organism: Rattus norvegicus
Source: miEAA, GO Annotations indirect mature

microRNAs (2):
- rno-miR-190a-5p
- rno-miR-27b-3p

microRNA set: positive regulation of calcium ion import (GO:0090280)
